Organism: Homo sapiens
Source: Enrichr library Azimuth 2023
Set type: marker genes of a cell type
Resource: https://azimuth.hubmapconsortium.org/

Genes (9):
- ACTC1 (actin alpha cardiac muscle 1)
- MYH7 (myosin heavy chain 7)
- MYL4 (myosin light chain 4)
- MYL7 (myosin light chain 7)
- SLC8A1 (solute carrier family 8 member A1)
- TNNC1 (troponin C1, slow skeletal and cardiac type)
- TNNI1 (troponin I1, slow skeletal type)
- TNNT2 (troponin T2, cardiac type)
- TPM1 (tropomyosin 1)

Gene list: Fetal Development-L1-Cardiomyocytes
